# Leukemia_Ben-Dor00_143genes

Organism: Homo sapiens
Source: GeneSigDB
Tissue: Leukemia
Study organism: Human
Platform: affy_HuGeneFL
Source paper: PMID 11108479, SuppTable21

SuppTable2. Leukemia data set

Genes (129):
ACVR2B, ADA, AKR1B1, APLP2, ASAH1, ATP6V0C, AZU1, BLVRB, CACNB3, CCL3, CCND3, CD19, CD302, CD33, CD36, CD63, CD79A, CD79B, CD81, CDK9, CEBPD, CFD, CFP, CHRNA7, CLU,
COL9A3, CSF2RA, CSRP2, CST3, CSTA, CTSA, CTSD, CTSG, CXCL2, CXCL8, CXCR4, CYFIP2, DBN1, DNTT, DPYSL2, ELANE, ERG, EZR, FAH, FCER1G, FES, FOSL2, FTL, GLIPR1, GLRX,
GRN, GTF2E2, HOXA9, HOXB6, IFI16, IL18, IL7R, ITGAX, ITGB2, KIT, KYNU, LAMP2, LMNA, LRPAP1, LTC4S, LYN, LYZ, MAN2B1, MBOAT7, MCM3, MEF2A, MGMT, MLLT11, MPO, MYB,
MYL6B, MYO1F, NAMPT, NEK3, NFYA, NME3, NME4, NPY, OS9, P4HB, PCBD1, PLAGL1, PLCB2, PLD3, PLEK, POU2AF1, PPBP, PPIF, PRKCD, PRTN3, PSMA6, PTPRCAP, PTX3, PYGL, RAG1,
RBBP4, RHOG, RNASE2, SAT1, SERPINB1, SLC75A1, SMARCA4, SNRPN, SPI1, SPTAN1, SRGN, STMN1, STOM, STXBP2, TALDO1, TAP1, TCF3, TIMP2, TNFAIP2, TNFRSF25, TOP2B, UBL4A, UPP1, VCAN, VPREB1,
ZFP36L1, ZNF22, ZNF91, ZYX
